Organism: Gallus gallus
Source: miRDB v6.0
Method: targets predicted by MirTarget, scored from 50 to 100; a score above 80 is most likely real

Predicted targets, score 80 to 90 (31):
- DPM1 (dolichyl-phosphate mannosyltransferase subunit 1, catalytic)
- WHSC1 (Wolf-Hirschhorn syndrome candidate 1)
- MAP3K9 (mitogen-activated protein kinase kinase kinase 9)
- GALK2 (galactokinase 2)
- CACNA2D1 (calcium voltage-gated channel auxiliary subunit alpha2delta 1)
- KLF4 (Kruppel like factor 4)
- ARHGEF9 (Cdc42 guanine nucleotide exchange factor 9)
- FBXO28 (F-box protein 28)
- MAGI3 (membrane associated guanylate kinase, WW and PDZ domain containing 3)
- BCL7A (BAF chromatin remodeling complex subunit BCL7A)
- UBE2W (ubiquitin conjugating enzyme E2 W (putative))
- TSHZ3 (teashirt zinc finger homeobox 3)
- RBM25 (RNA binding motif protein 25)
- CRYZ (crystallin zeta)
- NID2 (nidogen 2)
- NFE2L1 (nuclear factor, erythroid 2 like 1)
- NDUFS4 (NADH:ubiquinone oxidoreductase subunit S4)
- LOC423240 (uncharacterized LOC423240)
- PACSIN2 (protein kinase C and casein kinase substrate in neurons 2)
- PATZ1 (POZ/BTB and AT hook containing zinc finger 1)
- HAPSTR1 (HUWE1 associated protein modifying stress responses)
- FKBP14 (FK506 binding protein 14)
- PLOD2 (procollagen-lysine,2-oxoglutarate 5-dioxygenase 2)
- FAM117B (family with sequence similarity 117 member B)
- NACC2 (NACC family member 2)
- DOT1L (DOT1 like histone lysine methyltransferase)
- TBCK (TBC1 domain containing kinase)
- DNAJC6 (DnaJ heat shock protein family (Hsp40) member C6)
- TTBK2 (tau tubulin kinase 2)
- MTMR6 (myotubularin related protein 6)
- ATP23 (ATP23 metallopeptidase and ATP synthase assembly factor homolog)

Predicted targets, score 90 to 100 (13):
- AFAP1L2 (actin filament associated protein 1 like 2)
- C9orf85 (chromosome 9 open reading frame 85)
- CDV3 (CDV3 homolog)
- GABRA2 (gamma-aminobutyric acid type A receptor alpha2 subunit)
- KHDRBS2 (KH RNA binding domain containing, signal transduction associated 2)
- KPNA3 (karyopherin subunit alpha 3)
- MTAP (methylthioadenosine phosphorylase)
- MTX2 (metaxin 2)
- PCDH17 (protocadherin 17)
- SEC63 (SEC63 homolog, protein translocation regulator)
- SZRD1 (SUZ RNA binding domain containing 1)
- TOR1AIP1 (torsin A interacting protein 1)
- ZFP64 (ZFP64 zinc finger protein)

Transcript models since retired from RefSeq, score 80 or more (19):
XM_015277519 XM_416948 XM_015285483 XM_015277891 XM_015282785 XM_015297713 XM_015288945 XM_015276826 XM_015286008 XM_015276768 XM_015277890 XM_015299865 XM_015277887 XM_004937195 XM_015274291 XM_015280412 XM_015277524 XM_004940785 XM_015302242

microRNA: gga-miR-12271-3p
